Organism: Homo sapiens
Source: MSigDB 2026.2.Hs, GO molecular function

Members (7):
ACAA2 ACOT11 ACOT12 ACOT13 ACOT8 ACOT9 HIBCH

Gene set: GOMF_SHORT_CHAIN_FATTY_ACYL_COA_HYDROLASE_ACTIVITY
short-chain fatty acyl-CoA hydrolase activity
Exact source: GO:0141126
